Relations of Homo sapiens DCAF15 in curated interaction databases, through Pathway Commons

DCAF15 interacts with AAK1 (BioGRID) [PMID 31452512]; ABHD14A-ACY1 (BioGRID) [PMID 31452512]; ACACA (BioGRID) [PMID 31452512]; ACACB (BioGRID) [PMID 31452512]; ADH6 (BioGRID) [PMID 31452512]; AFDN (BioGRID) [PMID 31452512]; AGFG1 (BioGRID) [PMID 31452512]; ALDH16A1 (BioGRID) [PMID 31452512]; ANKRD42 (BioGRID) [PMID 31452512]; ANXA13 (BioGRID) [PMID 31452512]; ARFGAP1 (BioGRID) [PMID 31452512]; ARHGAP35 (BioGRID) [PMID 31452512]; ARNT (IntAct/BioGRID) [PMID 26186194, 28514442, 33168788]; ATXN1L (BioGRID) [PMID 33961781]; BCL2L12 (BioGRID) [PMID 31452512]; BCOR (IntAct/BioGRID) [PMID 26186194, 28514442]; BUD23 (BioGRID) [PMID 31452512]; CAPZB (BioGRID) [PMID 31452512]; CAST (BioGRID) [PMID 31452512]; CBFA2T3 (BioGRID) [PMID 31452512]; CBL (BioGRID) [PMID 31452512]; CCDC124 (BioGRID) [PMID 31452512]; CCT8 (BioGRID) [PMID 31452512]; CD2AP (BioGRID) [PMID 31452512]; CDC45 (BioGRID) [PMID 31452512].
DCAF15 interacts with CDK12 (BioGRID) [PMID 31452512]; CENPN (BioGRID) [PMID 31452512]; CEP162 (BioGRID) [PMID 31452512]; CHMP5 (BioGRID) [PMID 31452512]; CIB1 (BioGRID) [PMID 31452512]; CKAP5 (BioGRID) [PMID 31452512]; CKB (BioGRID) [PMID 31452512]; CLIP1 (BioGRID) [PMID 31452512]; COMMD4 (BioGRID) [PMID 31452512]; COPG2 (BioGRID) [PMID 31452512]; COPS6 (BioGRID) [PMID 31452512]; CORO1B (BioGRID) [PMID 31452512]; CORO1C (BioGRID) [PMID 31452512]; CRAMP1 (BioGRID) [PMID 31452512]; CRY2 (BioGRID) [PMID 31452512]; CTTN (BioGRID) [PMID 31452512]; CUL4A (BioGRID) [PMID 16949367, 19295130, 31452512, 31973889, 33961781, 34420308]; CUL4B (BioGRID) [PMID 31452512, 31973889, 33961781, 34420308]; DBF4B (BioGRID) [PMID 31452512]; DBT (BioGRID) [PMID 31452512]; DCAF1 (BioGRID) [PMID 31452512]; DCAF4 (BioGRID) [PMID 31452512]; DCAF4L2 (BioGRID) [PMID 31452512]; DCUN1D5 (BioGRID) [PMID 31452512]; DDA1 (BioGRID) [PMID 19295130, 31452512, 33961781].
DCAF15 interacts with DDB1 (BioGRID) [PMID 16949367, 31452512, 33168788, 33961781, 35271311, 37689310]; DDIT4 (BioGRID) [PMID 31452512]; DDX11L8 (BioGRID) [PMID 26186194]; DDX46 (BioGRID) [PMID 31452512]; DEDD2 (BioGRID) [PMID 31452512]; DEPDC7 (BioGRID) [PMID 31452512]; DMWD (BioGRID) [PMID 26186194]; DNAH9 (BioGRID) [PMID 31452512]; DOCK2 (BioGRID) [PMID 31452512]; DSTYK (IntAct/BioGRID) [PMID 26186194, 28514442]; DTL (BioGRID) [PMID 31452512]; DYNC2I2 (BioGRID) [PMID 31452512]; EFHD2 (BioGRID) [PMID 31452512]; EGLN3 (BioGRID) [PMID 31452512]; EHBP1 (BioGRID) [PMID 31452512]; EHBP1L1 (BioGRID) [PMID 31452512]; EIF2A (BioGRID) [PMID 31452512]; EIF3J (BioGRID) [PMID 31452512]; EIF4B (BioGRID) [PMID 31452512]; EIF5 (BioGRID) [PMID 31452512]; ELP4 (BioGRID) [PMID 31452512]; ELP5 (BioGRID) [PMID 31452512]; EPB41 (BioGRID) [PMID 31452512]; EPB41L2 (BioGRID) [PMID 31452512]; EPS15L1 (BioGRID) [PMID 31452512].
DCAF15 interacts with ETF1 (BioGRID) [PMID 31452512]; EXT2 (BioGRID) [PMID 31452512]; FAM114A2 (BioGRID) [PMID 31452512]; FASN (BioGRID) [PMID 31452512]; FEM1A (BioGRID) [PMID 31452512]; FHOD1 (BioGRID) [PMID 31452512]; FLNA (BioGRID) [PMID 31452512]; FLNB (BioGRID) [PMID 31452512]; FOXM1 (BioGRID) [PMID 31452512]; GAPVD1 (BioGRID) [PMID 31452512]; GMPPA (BioGRID) [PMID 31452512]; GPRIN1 (BioGRID) [PMID 31452512]; GSPT1 (BioGRID) [PMID 31452512]; GTF2IRD1 (BioGRID) [PMID 31452512]; HBP1 (BioGRID) [PMID 31452512]; HCLS1 (BioGRID) [PMID 31452512]; HELB (BioGRID) [PMID 31452512]; HEMGN (BioGRID) [PMID 31452512]; HINT1 (BioGRID) [PMID 31452512]; HMG20A (BioGRID) [PMID 31452512]; HSF2 (BioGRID) [PMID 31452512]; IRAG2 (BioGRID) [PMID 31452512]; ITSN1 (BioGRID) [PMID 31452512]; JPT1 (BioGRID) [PMID 31452512]; JRK (BioGRID) [PMID 31452512].
DCAF15 interacts with KHK (BioGRID) [PMID 31452512]; KIAA1586 (BioGRID) [PMID 31452512]; LAMC3 (BioGRID) [PMID 31452512]; LARP1 (BioGRID) [PMID 31452512]; LASP1 (BioGRID) [PMID 31452512]; LCP1 (BioGRID) [PMID 31452512]; LMBRD2 (IntAct/BioGRID) [PMID 26186194, 28514442]; LRRC42 (BioGRID) [PMID 31452512]; LRRFIP1 (BioGRID) [PMID 31452512]; LYPLA2 (BioGRID) [PMID 31452512]; MAP1A (BioGRID) [PMID 31452512]; MAP1B (BioGRID) [PMID 31452512]; MAP4 (BioGRID) [PMID 31452512]; MCCC1 (BioGRID) [PMID 31452512]; MCCC2 (BioGRID) [PMID 31452512]; MGA (BioGRID) [PMID 31452512]; MID1IP1 (BioGRID) [PMID 31452512]; MIIP (BioGRID) [PMID 31452512]; MLF2 (BioGRID) [PMID 31452512]; MTDH (BioGRID) [PMID 31452512]; MYB (BioGRID) [PMID 31452512]; MYH9 (BioGRID) [PMID 31452512]; NBR1 (BioGRID) [PMID 31452512]; NCK1 (BioGRID) [PMID 31452512]; NMRAL1 (BioGRID) [PMID 31452512].
DCAF15 interacts with NPL (BioGRID) [PMID 31452512]; NQO1 (BioGRID) [PMID 31452512]; NUMA1 (BioGRID) [PMID 31452512]; NUMB (BioGRID) [PMID 31452512]; OBSCN (BioGRID) [PMID 31452512]; PAGE5 (BioGRID) [PMID 31452512]; PANK2 (BioGRID) [PMID 31452512]; PC (BioGRID) [PMID 31452512]; PCCA (BioGRID) [PMID 31452512]; PCNP (BioGRID) [PMID 31452512]; PDAP1 (BioGRID) [PMID 31452512]; PDLIM1 (BioGRID) [PMID 31452512]; PDLIM5 (BioGRID) [PMID 31452512]; PEX6 (BioGRID) [PMID 33961781]; PHF14 (BioGRID) [PMID 31452512]; PIM1 (BioGRID) [PMID 31452512]; PLIN3 (BioGRID) [PMID 31452512]; PLS1 (BioGRID) [PMID 31452512]; PLS3 (BioGRID) [PMID 31452512]; PNISR (BioGRID) [PMID 31452512]; POLR2G (BioGRID) [PMID 31452512]; PPIA (IntAct/BioGRID) [PMID 26496610]; PPP1R12A (BioGRID) [PMID 31452512]; PPP1R2 (BioGRID) [PMID 31452512]; PPP1R37 (BioGRID) [PMID 31452512].
DCAF15 interacts with PPP4R2 (BioGRID) [PMID 31452512]; PRADC1 (BioGRID) [PMID 31452512]; PRPF39 (BioGRID) [PMID 31626998]; PSMB1 (BioGRID) [PMID 31452512]; PSMB3 (BioGRID) [PMID 31452512]; PTPN12 (BioGRID) [PMID 31452512]; PTS (BioGRID) [PMID 31452512]; PYM1 (BioGRID) [PMID 31452512]; QTRT1 (BioGRID) [PMID 31452512]; RAB3GAP1 (BioGRID) [PMID 26186194]; RABL6 (BioGRID) [PMID 31452512]; RACK1 (BioGRID) [PMID 31452512]; RANBP3 (BioGRID) [PMID 31452512]; RAPGEF5 (BioGRID) [PMID 31452512]; RAVER1 (BioGRID) [PMID 33961781]; RBM23 (BioGRID) [PMID 34420308]; RBM39 (BioGRID) [PMID 28302793, 31452512]; RCSD1 (BioGRID) [PMID 31452512]; REXO5 (BioGRID) [PMID 31452512]; RFLNB (BioGRID) [PMID 31452512]; RIPPLY1 (IntAct/BioGRID) [PMID 32296183]; RMI1 (IntAct/BioGRID) [PMID 26186194, 28514442, 33961781]; RNF34 (BioGRID) [PMID 31452512]; ROCK2 (BioGRID) [PMID 31452512]; RTEL1 (BioGRID) [PMID 31452512].
DCAF15 interacts with RTL8C (BioGRID) [PMID 31452512]; RUFY3 (IntAct/BioGRID) [PMID 26186194, 28514442]; SAT1 (BioGRID) [PMID 31452512]; SCYL2 (BioGRID) [PMID 31452512]; SEPTIN11 (BioGRID) [PMID 31452512]; SEPTIN2 (BioGRID) [PMID 31452512]; SEPTIN7 (BioGRID) [PMID 31452512]; SEPTIN9 (BioGRID) [PMID 31452512]; SH3GL1 (BioGRID) [PMID 31452512]; SH3KBP1 (BioGRID) [PMID 31452512]; SLC31A1 (BioGRID) [PMID 33961781]; SLK (BioGRID) [PMID 31452512]; SMAP1 (BioGRID) [PMID 31452512]; SMC1A (BioGRID) [PMID 31452512]; SMC3 (BioGRID) [PMID 31452512]; SNCG (BioGRID) [PMID 31452512]; SNX15 (BioGRID) [PMID 31452512]; SORBS1 (BioGRID) [PMID 31452512]; SPATC1L (BioGRID) [PMID 31452512]; SPINK2 (IntAct/BioGRID) [PMID 28514442, 33961781]; SPTA1 (BioGRID) [PMID 31452512]; SQSTM1 (BioGRID) [PMID 31452512]; SRP68 (BioGRID) [PMID 31452512]; SRSF11 (BioGRID) [PMID 31452512]; SS18L2 (BioGRID) [PMID 31452512].
DCAF15 interacts with STAM (BioGRID) [PMID 31452512]; STIL (IntAct/BioGRID) [PMID 26186194, 28514442]; STK19 (BioGRID) [PMID 31452512]; STMN1 (BioGRID) [PMID 31452512]; SYAP1 (BioGRID) [PMID 31452512]; SYNJ1 (BioGRID) [PMID 31452512]; TACC1 (BioGRID) [PMID 31452512]; TACC3 (BioGRID) [PMID 31452512]; TCEAL9 (BioGRID) [PMID 31452512]; TCOF1 (BioGRID) [PMID 31452512]; TENT2 (BioGRID) [PMID 31452512]; TGM2 (BioGRID) [PMID 33961781]; TJP1 (BioGRID) [PMID 31452512]; TJP2 (IntAct/BioGRID) [PMID 26186194, 28514442, 31452512]; TLN1 (BioGRID) [PMID 31452512]; TONSL (BioGRID) [PMID 31452512]; TOR1AIP2 (BioGRID) [PMID 31452512]; TOR3A (BioGRID) [PMID 31452512]; TOR4A (BioGRID) [PMID 31452512]; TPD52L2 (BioGRID) [PMID 31452512]; TRAF4 (BioGRID) [PMID 31452512]; TRAIP (BioGRID) [PMID 31452512]; TRIM33 (BioGRID) [PMID 26186194]; TRIM37 (BioGRID) [PMID 31452512]; TRIM41 (BioGRID) [PMID 31452512].
DCAF15 interacts with TUBB8 (BioGRID) [PMID 33961781]; TXNDC9 (BioGRID) [PMID 31452512]; UBFD1 (BioGRID) [PMID 31452512]; UBR5 (BioGRID) [PMID 31452512]; UGP2 (IntAct/BioGRID) [PMID 26186194, 28514442]; UHMK1 (BioGRID) [PMID 31452512]; USP15 (BioGRID) [PMID 31452512]; USP54 (BioGRID) [PMID 31452512]; UTRN (BioGRID) [PMID 35831314]; UXT (BioGRID) [PMID 31452512]; VCL (BioGRID) [PMID 31452512]; VHL (BioGRID) [PMID 31452512]; WDR44 (BioGRID) [PMID 31452512]; WSB1 (BioGRID) [PMID 31452512]; YKT6 (BioGRID) [PMID 31452512]; YLPM1 (BioGRID) [PMID 31452512]; ZEB1 (IntAct/BioGRID) [PMID 26186194, 28514442, 33833131]; ZFYVE16 (BioGRID) [PMID 31452512]; ZNF24 (BioGRID) [PMID 31452512]; ZNF384 (BioGRID) [PMID 31452512]; ZNF385A (BioGRID) [PMID 31452512]; ZNF430 (BioGRID) [PMID 31452512]; ZNF503 (BioGRID) [PMID 26186194]; ZNF670 (BioGRID) [PMID 31452512]; ZRANB3 (BioGRID) [PMID 31452512].
DCAF15 interacts with ZYX (BioGRID) [PMID 31452512].
DCAF15 is in a complex with CUL4A (IntAct) [PMID 14681455, 31693891]; CUL4B (IntAct) [PMID 14681455, 30564455, 31693891, 31693911]; DDA1 (IntAct) [PMID 14681455, 30564455, 31693891, 31693911]; DDB1 (IntAct) [PMID 14681455, 30564455, 31693891, 31693911]; RBX1 (IntAct) [PMID 14681455, 30564455, 31693891, 31693911].